GO term: negative regulation of inflammatory response
Species: Caenorhabditis elegans
Database: Gene Ontology annotations
Description: Any process that stops, prevents, or reduces the frequency, rate or extent of the inflammatory response.
Identifier: GO:0050728
Synonyms: anti-inflammatory response; down regulation of inflammatory response; down-regulation of inflammatory response; downregulation of inflammatory response
Parent terms: is a negative regulation of defense response; is a negative regulation of response to external stimulus; is a regulation of inflammatory response
Regulates: negatively regulates inflammatory response
Aspect: biological process
Evidence codes: IBA biological aspect of ancestor

Genes annotated directly (1):
- unc-55 (Nuclear hormone receptor unc-55): involved in, IBA
